microRNA set: cerebellar granular layer maturation (GO:0021686)
Species: Mus musculus
Database: miEAA, GO Annotations indirect mature

microRNAs (1):
- mmu-miR-17-5p
